# RUNX1 (RUNX family transcription factor 1)

Organism: Homo sapiens
Source: ChEA3 tissue library, liver
Content: genes co-expressed with the factor in samples of this tissue

Co-expressed genes (300):
ZMIZ1, MTCL2, FMN1, SSC5D, PKNOX2, PIK3R3, ZNF609, ARHGAP22, FGF5, PROB1, YLPM1, PEAK1, PCDHGB3, KAT6A, ODF2L, TRERF1, SIX4, MAP3K12, DNAJC18, PDZD2, PBX1, KAT6B, PRDM8, LMX1B, MECP2,
FTO, NSD3, TFAP2A, NEDD4, CYBRD1, CFAP54, GAL3ST4, TP53BP1, KMT2D, IRX5, ORC4, TBC1D8B, SSH1, PCDHGA5, LLNLR-304A6.2, NAV1, ELAPOR1, SPEN, RABGAP1, TMEM212, TANC2, RP11-317B17.4, HIVEP3, CEP89, GSG1,
RP11-497H16.5, ARMC9, C4orf36, KB-1562D12.2, ASB3, SNX29, CELSR1, CEP126, WDPCP, GNRHR2, TSHZ3, SIPA1L3, PHLDB1, NUFIP2, MACROH2A1, GRAMD4P8, RBMS2, SYNGAP1, SIX1, CYSLTR1, PCDHGA11, BCL2, ZNF827, RAI1, SPTLC2,
MED13L, DOCK1, PROSER3, HERC2P8, FAM241A, HERC2P5, RP11-382A20.3, SLC35E2B, CPLANE1, ARID1B, ZBTB4, HNRNPA1P14, ZNF814, ATP9B, THSD4, ITPKB, ZNF8, DGKH, ARHGEF2, PIAS3, ACBD7, TRPS1, CD44, CYP4Z2P, PCNX4,
MYO9B, SYCP2, OPHN1, PCDHGB1, WASF2, MIPOL1, RFX7, ORAI2, PCDHGA12, ARID2, ASTN2, PRDM2, ABCC1, MED1, PARP15, INPP5J, TRIO, ARL10, ZNF587, RP11-153M7.3, SLC9A1, LA16C-431H6.6, KMT2A, ARID1A, CLIP3,
FAP, USP17L7, KPNA5, ANKLE2, RERE, ETV6, SPC25, KMT2C, SMAD3, KIRREL1, GIT1, FHOD1, ZNF431, TPBG, ARID5B, INPP4B, AC012513.4, ARHGEF17, CTD-2046J7.1, MSI2, TRIM46, EP300, TIMP2, FBXL20, SPACA6,
ITIH6, BLTP2, TLE3, SYT11, SSH2, SMAD2, LRRC49, TP53I11, ZNF439, SRGAP1, RBM28, NTM, EPG5, ZNF496, STK32B, RPGRIP1L, GK5, IGF1R, NR2F2, SRCAP, PIP5K1C, PIP4K2B, KCTD10, TPO, LTBP1,
PCDHGA6, ZFC3H1, MORC4, MLPH, ZNF521, DROSHA, DDR2, ZNF528, FSIP2, PCDHGA4, AFF3, GATA3, IKBKB, TMEM45A, VPS13B, TMEM63C, RNF24, HMGN1P36, CHD3, POLR2J3, FMNL3, REV3L, BICD1, KLC1, LAYN,
ASH1L, BPTF, PHF12, SFT2D2, MBOAT2, KLHL33, SHANK1, RPAP2, GLI2, HTN1, ARHGAP23, ZNF107, CLSTN2, LIMK1, MEF2D, PAPPA, LPAR1, RAB6C, CACNB3, SLC25A39P1, CELSR2, N4BP3, BMPR2, FAM13B, NCOA6,
ABR, DLGAP4, PEA15, PRR36, S1PR3, COL16A1, PROCA1, DCAF16, PALLD, RP11-124L9.2, EXOC4, LTBP2, CASZ1, DACT3, CREBBP, ZNF142, INSYN2A, FBXL2, TRIM62, ZNF532, MAML2, TMEM131, SUPT6H, CDK12, DIP2A,
SPDEF, HOXB3, RASEF, NFATC4, NIPAL3, NXPE3, TCF12, GALNT7, COL28A1, GLT8D2, PURB, FAM227A, CPT1C, NUMA1, ZNF98, DSTYK, ARHGAP32, COL8A1, TWIST2, XKR9, MEX3B, RILPL1, SPRED3, MNMIP1, SLC4A8,
MARVELD1, TMEM268, ATP7A, NSD1, TCTN1, MEIS3, ASAP1, CTHRC1, PYGO1, RP11-346M5.1, AFAP1, SLFN5, NDE1, JCAD, CCDC136, CACNA1C, PHF20, RP11-124L9.1, TNRC18P1, FRMD6, ANO4, ZNF135, ITPRIP, SMG6, AGO3
